Organism: Mus musculus
Source: Alliance of Genome Resources curated wild-type expression
Aspect: anatomical structure

Genes expressed here (3):
- Axl (AXL receptor tyrosine kinase): (TS28, knock-in reporter)
- B3galt2 (UDP-Gal:betaGlcNAc beta 1,3-galactosyltransferase, polypeptide 2): (TS28, knock-in reporter)
- Gabbr1 (gamma-aminobutyric acid type B receptor subunit 1): (TS28, knock-in reporter)

Structure: larynx muscle
Identifier: EMAPA:35473
Parent terms: is a neck muscle; part of larynx
